Gene list: Cytidine monophosphate
Species: Homo sapiens
Database: Harmonizome dataset HMDB Metabolites of Enzymes
Link: http://www.hmdb.ca/metabolites/HMDB00095
Set type: metabolite
Association: protein-metabolite associations by manual literature curation
Measurement: association by literature curation

Genes (39):
- ST3GAL3 (ST3 beta-galactoside alpha-2,3-sialyltransferase 3)
- ST6GAL1 (ST6 beta-galactoside alpha-2,6-sialyltransferase 1)
- ST3GAL6 (ST3 beta-galactoside alpha-2,3-sialyltransferase 6)
- PPCS (phosphopantothenoylcysteine synthetase)
- UCK1 (uridine-cytidine kinase 1)
- ST3GAL1 (ST3 beta-galactoside alpha-2,3-sialyltransferase 1)
- NT5C3A (5'-nucleotidase, cytosolic IIIA)
- ST6GALNAC2 (ST6 N-acetylgalactosaminide alpha-2,6-sialyltransferase 2)
- CANT1 (calcium activated nucleotidase 1)
- CEPT1 (choline/ethanolamine phosphotransferase 1)
- NT5C1A (5'-nucleotidase, cytosolic IA)
- UCKL1 (uridine-cytidine kinase 1 like 1)
- ST6GALNAC4 (ST6 N-acetylgalactosaminide alpha-2,6-sialyltransferase 4)
- ST3GAL2 (ST3 beta-galactoside alpha-2,3-sialyltransferase 2)
- SELENOI (selenoprotein I)
- UCK2 (uridine-cytidine kinase 2)
- PGS1 (phosphatidylglycerophosphate synthase 1)
- NT5M (5',3'-nucleotidase, mitochondrial)
- CHPT1 (choline phosphotransferase 1)
- CDIPT (CDP-diacylglycerol--inositol 3-phosphatidyltransferase)
- ADPRM (ADP-ribose/CDP-alcohol diphosphatase, manganese dependent)
- CMAS (cytidine monophosphate N-acetylneuraminic acid synthetase)
- CMPK2 (cytidine/uridine monophosphate kinase 2)
- ST3GAL4 (ST3 beta-galactoside alpha-2,3-sialyltransferase 4)
- ST3GAL5 (ST3 beta-galactoside alpha-2,3-sialyltransferase 5)
- ST6GAL2 (ST6 beta-galactoside alpha-2,6-sialyltransferase 2)
- CMPK1 (cytidine/uridine monophosphate kinase 1)
- NT5C2 (5'-nucleotidase, cytosolic II)
- ENTPD3 (ectonucleoside triphosphate diphosphohydrolase 3)
- ST6GALNAC1 (ST6 N-acetylgalactosaminide alpha-2,6-sialyltransferase 1)
- NT5E (5'-nucleotidase ecto)
- ENTPD1 (ectonucleoside triphosphate diphosphohydrolase 1)
- NT5C1B (5'-nucleotidase, cytosolic IB)
- ST6GALNAC3 (ST6 N-acetylgalactosaminide alpha-2,6-sialyltransferase 3)
- ST8SIA1 (ST8 alpha-N-acetyl-neuraminide alpha-2,8-sialyltransferase 1)
- NT5C (5', 3'-nucleotidase, cytosolic)
- ENTPD8 (ectonucleoside triphosphate diphosphohydrolase 8)
- SGMS2 (sphingomyelin synthase 2)
- SGMS1 (sphingomyelin synthase 1)
